Organism: Mus musculus
Source: DIANA-TarBase v9

Targets supported by HITS-CLIP (4):
- Cat (catalase)
- Men1 (multiple endocrine neoplasia 1)
- Slc37a3 (solute carrier family 37 (glycerol-3-phosphate transporter), member 3)
- Vim (vimentin)

microRNA: mmu-miR-1897-3p
